Organism: Homo sapiens
Source: Harmonizome dataset HMDB Metabolites of Enzymes
Set type: metabolite
Association: protein-metabolite associations by manual literature curation
Measurement: association by literature curation

Genes (17):
ENPP1, ENPP3, NAPRT, NMNAT1, NMNAT2, NMNAT3, NMRK1, NMRK2, NT5C, NT5C1A, NT5C1B, NT5C2, NT5C3A, NT5E, NT5M, NUDT12, QPRT

Gene set: nicotinate beta-D-ribonucleotide
Link: http://www.hmdb.ca/metabolites/HMDB59646
